# Breast_West01_100genes

Organism: Homo sapiens
Source: GeneSigDB
Tissue: Breast
Study organism: Human
Platform: affy_HuGeneFL
Source paper: PMID 11562467, Table31

Table 3. Complete listing of genes that provide estrogen receptor (ER) discrimination

Genes (70):
AR, ATF4, BCL2, BTF3, BTG2, CBFB, CCNH, CDC20, CIRBP, COX6C, CPB1, CRIP1, CRYAB, CST3, CTSC, DHPS, EMP2, ENO1, ESR1, FAM30A, FBP1, FUCA1, GATA3, GLUL, GPX4,
GSTP1, HOXB2, HPN, HSPB1, IDUA, IFITM2, IGFBP2, IGFBP4, INPP4B, ITGB5, KRT18, KRT8, LDHB, MAPT, MARF1, MEIS3, MSN, MYB, NAT1, NFIB, NME3, NPY1R, NUMA1, P2RX4, POLD4,
PTP4A2, RARRES1, RBBP8, S100A9, SERPINA3, SERPINB5, SERPINB6, SLPI, SRD5A1, SRPK1, TCEAL1, TFF1, TFF3, TIMP3, TM9SF1, TRIP13, U2AF1, UGCG, WWP1, XBP1
